# PPIL2

Organism: Homo sapiens
Source: Harmonizome dataset Pathway Commons Protein-Protein Interactions
Set type: interacting protein
Association: protein-protein associations from low-throughput or high-throughput protein-protein interaction data
Measurement: association by data aggregation

peptidylprolyl isomerase (cyclophilin)-like 2. This gene is a member of the cyclophilin family of peptidylprolyl isomerases. The cyclophilins are a highly conserved ubiquitous family, members of which play an important role in protein folding, immunosuppression by cyclosporin A, and infection of HIV-1 virions. This protein interacts with the proteinase inhibitor eglin c and is localized in the nucleus. Multiple transcript variants encoding different isoforms have been found for this gene. [provided by RefSeq, Jul 2008] (NCBI Entrez Gene Database, 23759)

Genes (10):
- APP (amyloid beta precursor protein)
- BSG (basigin (Ok blood group))
- CALM1 (calmodulin 1)
- CRNKL1 (crooked neck pre-mRNA splicing factor 1)
- HNF4A (hepatocyte nuclear factor 4 alpha)
- HSP90AA1 (heat shock protein 90 alpha family class A member 1)
- MAX (MYC associated transcriptional regulator X)
- PRCC (proline rich mitotic checkpoint control factor)
- UBC (ubiquitin C)
- ZNF830 (zinc finger protein 830)

Link: http://www.ncbi.nlm.nih.gov/gene/23759
